Organism: Homo sapiens
Source: Rat Genome Database disease ontology annotations
Evidence codes: IAGP association of genotype and phenotype

Genes annotated directly (1):
- COL25A1 (collagen type XXV alpha 1 chain): IAGP from ClinVar; IAGP from OMIM; IAGP from ClinVar PMID:25500261; 2 more

Disease: congenital fibrosis of the extraocular muscles 5
A congenital fibrosis of the extraocular muscles that has material basis in homozygous or compound heterozygous mutation in the COL25A1 gene on chromosome 4q25.
Identifier: DOID:0081020
Synonyms: CFEOM5; COL25A1-RELATED CONDITION; congenital fibrosis of extraocular muscles 5
Parent terms: is a autosomal recessive disease; is a congenital fibrosis of the extraocular muscles; is a Hereditary Eye Diseases
